GO term: adenyl ribonucleotide binding
Species: Bos taurus
Database: Gene Ontology annotations
Description: Binding to an adenyl ribonucleotide, any compound consisting of adenosine esterified with (ortho)phosphate or an oligophosphate at any hydroxyl group on the ribose moiety.
Identifier: GO:0032559
Parent terms: is a adenyl nucleotide binding; is a purine ribonucleotide binding
Child terms with annotated genes: ATP binding (1226); AMP binding (7); cAMP binding (12); ADP binding (22); 3'-phosphoadenosine 5'-phosphosulfate binding (4); 2',3'-cyclic GMP-AMP binding (2)
Aspect: molecular function
Further genes annotated only to more specific terms: 1250
Evidence codes: IEA electronic annotation

Genes annotated directly (1):
- ATP5F1A (ATP synthase F1 subunit alpha): enables, IEA
